Phenotype: biotin chemotaxis defective
Species: Caenorhabditis elegans
Database: WormBase phenotype annotations
Description: Failure to execute the characteristic response to biotin as defined by control animals. In C. elegans, biotin is typically an attractant.
Identifier: WBPhenotype:0002016
Parent terms: is a aqueous positive chemotaxis defective

Genes whose perturbation gives this phenotype (2):
- kvs-1 (BTB domain-containing protein): (RNAi) WBPaper00005801
- mps-1 (MiRP K channel accessory Subunit): (RNAi) WBPaper00005801
